cordycepin
Homo sapiens, Harmonizome dataset CTD Gene-Chemical Interactions

A 3'-deoxyribonucleoside that has formula C10H13N5O3. (Chemical Entities of Biological Interest Ontology, CHEBI_29014)

Link: http://ctdbase.org/detail.go?type=chem&acc=C058120
Set type: chemical
Association: gene-chemical associations by manual literature curation
Measurement: association by literature curation

Genes (14):
BAD, BAX, BCL2, BCL2L1, BID, CASP3, CASP7, CASP8, CASP9, EIF2A, PARP1, SP1, TP53, XIAP
